CCAAT-binding factor complex
Xenopus laevis, Gene Ontology annotations

A heteromeric transcription factor complex that binds to the CCAAT-box upstream of promoters; functions as both an activator and a repressor, depending on its interacting cofactors. Typically trimeric consisting of NFYA, NFYB and NFYC subunits. In Saccharomyces, it activates the transcription of genes in response to growth in a nonfermentable carbon source and consists of four known subunits: HAP2, HAP3, HAP4 and HAP5.

Identifier: GO:0016602
Parent terms: is a RNA polymerase II transcription regulator complex
Aspect: cellular component
Evidence codes: IEA electronic annotation

Genes annotated directly (3):
- nfyb.S (nuclear transcription factor Y subunit beta S homeolog): part of, IEA
- nfya.S (nuclear transcription factor Y subunit alpha S homeolog): part of, IEA
- nfyb.L (nuclear transcription factor Y subunit beta L homeolog): part of, IEA
